Organism: Homo sapiens
Source: Probes & Drugs

Targets (12):
- CHRM2 (cholinergic receptor muscarinic 2): biochemical pActivity 6.33
- HRH3 (histamine receptor H3): cellular pActivity 9.14
- CHRM3 (cholinergic receptor muscarinic 3): biochemical pActivity 6.69
- HTR1A (5-hydroxytryptamine receptor 1A): biochemical pActivity 6.37
- CHRM5 (cholinergic receptor muscarinic 5): biochemical pActivity 6.36
- HTR2A (5-hydroxytryptamine receptor 2A): biochemical pActivity 5.57
- HTR2B (5-hydroxytryptamine receptor 2B): biochemical pActivity 5.5
- HRH1 (histamine receptor H1): biochemical pActivity 5.26
- CHRM1 (cholinergic receptor muscarinic 1): biochemical pActivity 5.49
- HRH2 (histamine receptor H2): biochemical pActivity 5.77
- HTR1D (5-hydroxytryptamine receptor 1D): biochemical pActivity 5.2
- CHRM4 (cholinergic receptor muscarinic 4): biochemical pActivity 6.46

Compound: CHEMBL555146
